# immunodeficiency 12

Organism: Rattus norvegicus
Source: Rat Genome Database disease ontology annotations
Evidence codes: ISO sequence orthology

A combined immunodeficiency characterized by decreased titers of specific antibodies and impaired T cells proliferative responses to mitogens that has material basis in homozygous or compound heterozygous mutation in the MALT1 gene on chromosome 18q21.32.

Genes annotated directly (1):
- Malt1 (MALT1 paracaspase): ISO from OMIM; ISO from ClinVar PMID:16199547

Identifier: DOID:0111988
Synonyms: combined immunodeficiency due to MALT1 deficiency; IMD12
Parent terms: is a autosomal recessive disease; is a combined immunodeficiency
